GO term: positive regulation of gamma-aminobutyric acid secretion
Species: Homo sapiens
Database: Gene Ontology annotations
Description: Any process that activates or increases the frequency, rate or extent of the regulated release of gamma-aminobutyric acid.
Identifier: GO:0014054
Synonyms: positive regulation of GABA secretion; up regulation of gamma-aminobutyric acid secretion; up-regulation of gamma-aminobutyric acid secretion; upregulation of gamma-aminobutyric acid secretion
Parent terms: is a regulation of gamma-aminobutyric acid secretion; is a positive regulation of organic acid transport; is a positive regulation of secretion; is a positive regulation of amino acid transport
Regulates: positively regulates gamma-aminobutyric acid secretion
Aspect: biological process
Evidence codes: IEA electronic annotation

Genes annotated directly (1):
- NTSR1 (neurotensin receptor 1): involved in, IEA
